GOCC_SCHMIDT_LANTERMAN_INCISURE
Homo sapiens, MSigDB 2026.2.Hs, GO cellular component

Schmidt-Lanterman incisure

Exact source: GO:0043220

Members (12):
ANXA2, CLDN19, CLDN5, JAM3, MAG, MARVELD2, MPDZ, NCMAP, PALS1, PRKCI, PTEN, SIRT2
